protein kinase complex
Homo sapiens, Harmonizome dataset COMPARTMENTS Curated Protein Localization Evidence Scores

A protein complex which is capable of protein kinase activity. (Gene Ontology, GO_1902911)

Set type: cellular component
Association: protein-cellular component associations by integrating evidence from manual literature curation
Measurement: association by literature curation

Genes (69):
- CCNK (cyclin K)
- CDK12 (cyclin dependent kinase 12)
- CDK13 (cyclin dependent kinase 13)
- CDK14 (cyclin dependent kinase 14)
- CCNT1 (cyclin T1)
- CDK9 (cyclin dependent kinase 9)
- BCCIP (BRCA2 and CDKN1A interacting protein)
- CCNY (cyclin Y)
- CCNH (cyclin H)
- PRKACA (protein kinase cAMP-activated catalytic subunit alpha)
- GTF2H1 (general transcription factor IIH subunit 1)
- GTF2H2 (general transcription factor IIH subunit 2)
- GTF2H3 (general transcription factor IIH subunit 3)
- GTF2H4 (general transcription factor IIH subunit 4)
- PRKAR2A (protein kinase cAMP-dependent type II regulatory subunit alpha)
- PRKAR1A (protein kinase cAMP-dependent type I regulatory subunit alpha)
- IKBKG (inhibitor of nuclear factor kappa B kinase regulatory subunit gamma)
- PRKAB2 (protein kinase AMP-activated non-catalytic subunit beta 2)
- ERC1 (ELKS/RAB6-interacting/CAST family member 1)
- ERCC3 (ERCC excision repair 3, TFIIH core complex helicase subunit)
- ERCC2 (ERCC excision repair 2, TFIIH core complex helicase subunit)
- MNAT1 (MNAT1 component of CDK activating kinase)
- CDK4 (cyclin dependent kinase 4)
- IKBKB (inhibitor of nuclear factor kappa B kinase subunit beta)
- CDK2 (cyclin dependent kinase 2)
- AKAP4 (A-kinase anchoring protein 4)
- ACVR1C (activin A receptor type 1C)
- CDK7 (cyclin dependent kinase 7)
- MMS19 (MMS19 cytosolic iron-sulfur assembly component)
- ACVR1 (activin A receptor type 1)
- CHUK (component of inhibitor of nuclear factor kappa B kinase complex)
- PRKACB (protein kinase cAMP-activated catalytic subunit beta)
- CCND2 (cyclin D2)
- PHKG2 (phosphorylase kinase catalytic subunit gamma 2)
- PRKAR1B (protein kinase cAMP-dependent type I regulatory subunit beta)
- CCND1 (cyclin D1)
- PRKAG2 (protein kinase AMP-activated non-catalytic subunit gamma 2)
- CDKN1A (cyclin dependent kinase inhibitor 1A)
- PHKA2 (phosphorylase kinase regulatory subunit alpha 2)
- PRKAG1 (protein kinase AMP-activated non-catalytic subunit gamma 1)
- PYDC1 (pyrin domain containing 1)
- CDK5R2 (cyclin dependent kinase 5 regulatory subunit 2)
- CCND3 (cyclin D3)
- CDK6 (cyclin dependent kinase 6)
- BRD4 (bromodomain containing 4)
- CDK5R1 (cyclin dependent kinase 5 regulatory subunit 1)
- PRKAA1 (protein kinase AMP-activated catalytic subunit alpha 1)
- TRIM40 (tripartite motif containing 40)
- PYCARD (PYD and CARD domain containing)
- CDK5 (cyclin dependent kinase 5)
- TGFBR1 (transforming growth factor beta receptor 1)
- ENG (endoglin)
- ULK3 (unc-51 like kinase 3)
- ATG13 (autophagy related 13)
- ULK1 (unc-51 like autophagy activating kinase 1)
- IRS1 (insulin receptor substrate 1)
- INSR (insulin receptor)
- TGFBR2 (transforming growth factor beta receptor 2)
- ULK2 (unc-51 like autophagy activating kinase 2)
- PHKB (phosphorylase kinase regulatory subunit beta)
- RAPGEF4 (Rap guanine nucleotide exchange factor 4)
- PRKAR2B (protein kinase cAMP-dependent type II regulatory subunit beta)
- GTF2H2C (GTF2H2 family member C)
- GTF2H5 (general transcription factor IIH subunit 5)
- CCNE1 (cyclin E1)
- RAPGEF3 (Rap guanine nucleotide exchange factor 3)
- PRKAG3 (protein kinase AMP-activated non-catalytic subunit gamma 3)
- PRKAB1 (protein kinase AMP-activated non-catalytic subunit beta 1)
- PHKG1 (phosphorylase kinase catalytic subunit gamma 1)
